Experiment (factor, cell type, genome): E2F4 MYOCYTE MM9
Species: Mus musculus (genes given as human orthologs)
Database: ChEA3, ENCODE ChIP-seq library
Content: genes bound by the factor in one ENCODE ChIP-seq experiment

Putative targets (1795):
SPSB3, PEX19, DDX41, GFUS, MAPK1IP1L, POLR3E, CIRBP, ENTR1, NKIRAS2, PREP, G3BP1, HMGXB4, SLC25A3, RBM6, FKBP3, STMN1, RPL35A, RRM2, PARP2, PDE12, HAUS4, ZIK1, TMEM87A, MPDU1, FZD4,
RNASEH2B, ANKLE1, KIF24, SLC61A1, APLF, SASS6, TTC4, CHTOP, H4C11, ZBTB25, KPNA2, AFG2A, SP3, GNL2, POLR3K, CITED2, CENPA, ANKRD26, ARHGAP39, NADK2, EPN2, ALG6, MRPS33, OSGIN1, TRIP13,
EHD3, RMND5A, ZSCAN29, NDE1, VPS37B, AKIRIN2, INTS5, PIN1, POLD1, RBM8A, GLT8D2, PMS1, RAB23, NKAP, SPTSSA, MLH1, RRM1, WDR5, PHB2, NFX1, THOC2, NPAT, RPL11, HEATR5A, SRXN1,
TDP1, APEX2, SPRYD3, ALG14, ALDH7A1, DPH2, CREB5, PHF23, NAP1L1, SWI5, DYNLT2B, GEMIN2, HDAC10, ADD1, WEE1, PPIH, ASAP1, PSMA7, H1-2, ALG10B, NELFCD, RING1, GPN2, LSM3, SCX,
NOA1, PCBD2, SERTAD1, RPS16, ATP6V1C1, NUCB2, MRPL16, SLC30A7, MAPK9, MRPL27, INTS9, UNC5B, FEN1, EED, TOB1, SARNP, DAG1, UBN1, CHAF1B, MORN1, KIF20B, ZMIZ1, MEF2B, DCP1A, MRM2,
NSL1, CMTR1, NRARP, MINPP1, FKBP4, XRCC4, SLF1, BNIP3L, TWNK, RPS6KB1, PFDN6, ABHD12, CEP85, NACC2, TRMT2A, STK38, NFYA, NUP35, PPP1R7, ATPAF2, EIF5, SUMO1, TSEN15, USP24, DRG1,
SCLT1, TSR2, AP1S1, PPP2R2D, TMEM69, SUV39H2, PEX12, SLC9A1, TIMMDC1, RPL27, RNF8, PTBP1, PFAS, CDKN3, CISD1, CLUH, TAF15, PPP1R8, KATNBL1, COQ8A, AGPAT5, MARS2, ZDHHC24, RFC1, AGK,
EIF2AK3, TMED3, ZKSCAN5, POPDC1, NOC4L, RFC4, ARFGAP2, GINS2, CCNT2, TMEM144, NVL, NHERF1, TRA2A, TTLL13, RCE1, TRAPPC6A, DDX27, NEDD4, KLHDC4, STX18, EMC7, PARP1, DDX1, RNF126, UBE2T,
SMARCD2, TM7SF2, GGNBP2, MBOAT1, TMEM107, SQLE, FOS, PTK2, MAN1B1, GRAMD1A, INTS3, TOR1AIP2, STARD6, DCAF15, BLM, ATR, EXD1, RASAL2, RBM22, CIAO1, BRIP1, ECT2, CREBZF, BCDIN3D, FMN1,
PGD, RHEBL1, TMEM209, GTF2A1, TROAP, ALMS1, ERO1B, IPO11, EIF4A1, NME7, CAPNS1, METRN, CPLANE2, POLD2, PEDS1, INCENP, ARRB2, PRPF38A, OXR1, MAD2L1, CTH, ZDHHC3, MCM5, ECE1, PARPBP,
APBB2, SLC31A2, TOPBP1, TSR1, NUP85, PSMC4, MRE11, ANKRA2, GMPS, PTPN23, PPP1R16A, BNIP2, CCNB2, SLC39A6, CDC42, POLL, BHLHE40, ARHGAP11A, COPS7B, APPL1, SCFD2, GOLIM4, RPL28, SF3A3, CALM3,
TIMM21, SNX27, ATP5MC2, CCDC134, IER2, CDCA3, NAXE, PLXNB2, WWOX, YTHDF3, PAICS, TFPT, SLC71A2, NSMCE1, ABCF2, RAB34, UNK, RNASEH2A, MOB1B, TDP2, APMAP, ACTR1B, MRPL10, FBXL7, TATDN3,
KATNA1, IDI1, TMEM101, TTK, BIN1, SPECC1L, RPL10A, FGD6, SIPA1, ANAPC11, MYEF2, NEMP1, OAT, SNW1, DDX59, FADS1, WDR48, RBBP5, DUSP7, AAAS, ATP5MF, NOP58, SNRNP48, RNF24, PRPF38B,
PFKP, SETX, NRIP1, SS18L1, FOXP4, MOB4, H3C10, TBCD, RPN2, ANGPTL2, FBXW2, ADPRH, VMA21, XPO4, SARS2, PRC1, CRK, PWWP2A, ATP13A1, PHACTR4, USP6NL, EIF4A3, FEM1A, DTYMK, ADPRM,
PNPLA6, TOGARAM1, CALR, MED4, FAM219B, PLEKHG2, GALNS, NAA16, ADPGK, COX7C, GABPB1, NDUFC2, SEH1L, WDR70, ALG8, DEPDC5, TPX2, SH3GLB1, HACE1, KDSR, KIZ, AARSD1, DFFB, PRPF19, ETNK1,
RPS2, FAM3C, DNMT3B, TMEM126A, MRTO4, MRPS23, VAMP3, TMEM39B, OGG1, LIN54, COQ6, OSTM1, IFRD1, EP400, GSDMD, PIAS3, RPL3, DHRS7B, NOP56, PSMD2, SNHG4, DHRS3, GIN1, NABP1, CENPS,
B3GNT2, RACK1, UTP23, TSC2, EMC1, PSAP, LSM2, SSU72, DYNC2I2, DOLK, CCN1, ZFAND4, NUDCD2, HIPK3, THADA, MRPS18A, DDX51, LNPK, CTDSPL2, PPP6R3, ERI2, MATN3, TFDP2, DCAF12, TNPO1,
MEN1, MCRS1, PIH1D2, FBXO46, TMEM80, LRRC58, PGRMC2, TAF5, EIF2A, XRCC2, RPL7A, R3HCC1, NEU1, NT5C3A, TRMT44, KCTD5, OTUD6B, WDR75, POPDC3, COA7, TMEM184B, CSRP1, GOLGA7, OSBPL2, MMS22L,
ANKRD46, TPP2, H1-4, HELQ, TPD52L2, HERPUD2, MRPL43, FAM133B, TPR, TERF2, ETF1, SF3B5, GORASP2, RPL8, SLC35A3, CEP57, MARCKS, ACTN4, ING3, SCARB2, MIEF2, THOC3, MSRB1, SLC20A1, TMCO4,
H4C8, SLC33A1, RNF41, ATM, NCAPH, GINS3, ADPRS, RAD1, FAM135A, PRPF3, DNLZ, MMGT1, SCCPDH, GEMIN4, SNU13, PMM2, PPFIBP1, PKMYT1, CHTF18, LCLAT1, RNF181, ADGRE5, UNC50, MAN2C1, PDPK1,
AGO3, UBL5, DPH3, LARP4B, PATL1, NRAS, YTHDF2, GNAS-AS1, MAPT, TMA16, RAF1, BAG6, CALM1, MPZL1, EME1, LRRC20, ADAT1, EIF4A2, PRPF4, APAF1, PIM3, APIP, CIAPIN1, RBM15, RPAP3,
EXOG, MAP1A, AMOTL2, TAF6, PCDH10, NELFE, USP38, NOSIP, SLC25A10, HNRNPA0, HACL2, NUP62, ZFP62, HNRNPU, PHGDH, CLTC, CPSF3, PML, CBX1, RPS13, SLC25A37, CCDC85B, NUBP2, RFC3, METTL16,
PHF13, MTFR2, VEGFA, BUB1, HDHD3, GATC, UBAP1, PIGF, RNASEH1, CCAR1, MATR3, RPA1, NUDC, CINP, HAUS3, RBL2, NUP188, MALAT1, COG8, SLC25A32, TET3, FADD, TMOD3, ABCA2, PIKFYVE,
TM9SF4, ACSL3, SRGAP2, HSP90AA1, AK2, TTC9C, HMOX1, CDT1, DNAJC14, NIP7, EEPD1, MRPL12, LONRF1, MDP1, SPAG5, DCAF10, EDC3, NUP37, SLC4A2, HAT1, MAST4, ZFAND5, PRCC, MRPS2, RPS5,
CCDC57, PBRM1, BET1, GNPDA1, CDAN1, C2CD2, NPTXR, ZFYVE21, AKAP11, SLC15A4, USP39, TLNRD1, SRSF7, HSPA14, HNRNPA1, DOHH, MFAP3L, HK2, NDUFB8, UBXN1, BCS1L, PAQR4, COTL1, DDX39B, RTN4IP1,
PDXP, RAD54L2, DDX21, PBDC1, ASB6, SLC17A5, NDUFB6, MAGOH, CTNNA3, MAPK6, SLC25A16, TAF12, RAPH1, TMEM109, ACBD3, EFCAB11, TAB1, BRCA2, EDEM1, PKN2, COMMD5, ODF2, MRPS27, GCNT4, FBLN2,
GID4, SACK1D, DBNL, SNRPE, SNRNP70, RPUSD2, CABIN1, NUFIP2, LEPROT, POC5, NANS, ZBTB49, CDCA5, AURKA, MBD2, CCNC, DNAJC2, RAVER1, BRCA1, NES, CAPRIN2, SNX18, PRADC1, AGPS, WDR89,
CCDC15, TARS2, CDK5RAP2, ABHD8, PLEKHJ1, RNF4, GTF2IRD1, CAB39L, MIS18A, FLCN, BLMH, PMPCA, WDHD1, TONSL, NSMCE4A, TBC1D15, SGMS1, PRPF18, MIPOL1, UBE2B, MRPL39, USPL1, ESCO2, MTR, AP1G1,
LMCD1, ATG4C, ATP5MC3, TMEM186, EHMT1, NAA38, RHBDD3, ARB2A, GTF2F2, EIF2S2, ARL6IP5, HELLS, TERF1, VDAC3, RAB11B, ZNHIT3, MSH3, RANGAP1, TSEN2, IFT140, SNHG12, GEN1, ARL15, CLCC1, PSMD7,
RFT1, MSRB3, UQCC5, RBM17, PIGA, MITD1, ADAM17, NPM1, DEPDC1B, PLK1, TOP1, YTHDF1, PDIA5, LFNG, CPD, NOL12, CCT6B, LRRC40, VIM, MYL12A, SLC39A7, PPCDC, RPS20, SCO1, NUAK2,
INTS14, NCOA3, PPIL4, PCNX3, NACC1, CDK4, HARS1, CEP78, DHRS13, CXCL10, MELK, ARL6IP6, PSMF1, TINF2, UIMC1, CLPB, TCERG1, DDHD1, RAD54L, REEP4, RAD18, LSM10, CDK5RAP3, BNIP1, IFRD2,
LYSET, AAGAB, SNRPB2, STIP1, HAUS6, SHCBP1, ZSCAN22, SHQ1, LRRC49, RNGTT, DNAJC19, COG4, MAPRE1, SETDB2, MACROD1, NBN, GZF1, TAF4B, NAA50, IVNS1ABP, FNDC3B, NCAPG, SOD2, DOP1A, ARF6,
PPOX, ANKLE2, TRIM68, FKBP2, RIPK1, GLE1, LATS2, HERC4, EVL, DIS3, ABHD1, ZBTB5, D2HGDH, DCLRE1B, MPRIP, CEBPA, ATXN2L, TMX1, MAGI1, PIGM, TYMS, ASAH1, NUDT4, CNIH4, INSR,
SAPCD2, PRIMPOL, HAUS5, SMC2, FAIM, UBE2G1, UBAP2L, HYPK, NME6, ATP6AP1, RRN3, TBC1D5, RPL22, NFAT5, RSL1D1, ANKMY2, STK17B, CHSY1, FBXO42, GPN3, UBA2, TPPP3, DHX9, ARID5A, AP3M1,
ZNF148, DBR1, SHMT1, CAMKK1, ZFYVE16, AP2B1, ANKFY1, MCM10, PAF1, COG6, SRRM1, ETAA1, ABRAXAS1, FBLN1, PRKAG1, KIF2C, UCK1, WLS, COPS2, PLEKHH3, HNRNPR, ZMYM1, RASL11A, STOML2, GPR19,
NUDT5, BCLAF1, ING2, CPSF4, ADAMTS4, SIRT1, DNA2, EARS2, SENP8, UHRF2, ERCC6L, MTAP, PPIP5K2, EYA3, MBD3, TTC13, ERFE, MPHOSPH8, HASPIN, SND1, H4C14, RBM14, TXNL1, TRAPPC5, HES6,
PMS2, MUTYH, DDX19A, LSM4, CLPTM1L, MSANTD2, NOP10, SUPV3L1, TMCO1, FIGNL1, MAD1L1, YIPF5, SMC5, NDUFS6, DUSP12, AIP, TMX2, TUBGCP2, RASA3, CNOT3, CTSL, LTN1, COX7A2, TTLL12, DNAJB11,
PUM2, MTCL1, VPS72, RPS7, RAD51AP1, CCDC167, STAT1, DYNC1H1, POLE3, H3C3, PEX14, GTF2IRD2, NCKIPSD, CEP120, HDGF, NCAPH2, CIZ1, TPK1, PRDX1, SPC24, SNX5, HSF1, PFKL, SLC25A11, SMPD4,
GMFB, GPSM2, KDM7A, MRPS6, TUBGCP6, ATF7IP2, TRNT1, FRA10AC1, PELO, CEBPB, PPP4R3A, CCDC150, MND1, AP5S1, RNF157, RBBP4, KATNAL2, COPS6, RPS8, KRAS, SON, MRM1, IDH3B, POLR1F, MYG1,
WNT9A, ADSS2, CC2D1B, ASPSCR1, ORC2, MSH2, TCF19, C1D, PKD1, MLX, SENP2, DDOST, CRIP2, KIF11, SUB1, ATG5, SKP2, GFM1, SLC44A1, FHOD1, ZUP1, BDP1, WDR90, UBFD1, CERS5,
RND3, COQ7, MED6, LSM6, SAP130, BRD1, RPSA, UEVLD, ERRFI1, STRAP, SNRPB, CHEK2, RPS19BP1, ACTR3, RASD1, NUPR1, TRPC2, PRIM1, IER3IP1, KLHL25, CNNM3, NPLOC4, ARHGDIA, CLASP2, POLA1,
RPL9, SMYD4, PIGQ, ANKRD54, GARS1, PAN2, SNX1, UCHL5, HNRNPUL2, POM121, FNIP1, RPL41, LCA5, NAA40, CKS1B, CWF19L1, FKBP5, POLDIP2, VASP, PXK, EEF1AKMT1, STK35, HMBS, PIK3C3, EIF3E,
HNRNPAB, KCTD7, SERBP1, GAS2L3, PLEKHA4, TIMM22, LRRCC1, NR4A1, SEC22B, MED23, H6PD, HMGA1, LRCH4, MAP2K7, CPAP, KDELR3, CHD1L, TMEM134, MEPCE, L3MBTL2, DEPDC1, PRPF31, ATP10A, THOP1, FECH,
SCPEP1, AGAP1, SORBS1, TRIB1, JOSD1, TMEM256, NR2F6, BUB1B, CENPI, UTP4, TRAIP, TJAP1, PIGW, LYST, LIN9, CEP131, IQGAP3, ANKHD1, DDX42, FAM168B, ORMDL1, BCKDK, CKLF, PBK, RMND1,
ANKRD40, MYO10, CCDC138, ATRIP, RDM1, MSH5, PACS2, SPG7, EXOSC6, IMMT, UBP1, CLIC4, MTF2, RMI2, MRM3, KANSL3, AGBL3, MPLKIP, SREK1IP1, HSPA5, CEP72, ZDHHC4, AREG, PSMC3IP, DPY19L4,
CNIH1, MTHFD1, SPICE1, MMAA, MKI67, ITGAV, RUSC2, UFSP1, EMG1, OBI1, SMG5, TMEM222, CCT2, ZNG1A, CSTF2T, SF3B2, LMF2, IGHMBP2, FNBP4, TBX3, GALNT10, FN1, LSM14B, MAPK14, NTHL1,
PPP1R15A, E2F3, FADS3, DSN1, ESF1, SERP1, C2CD3, PTPRK, TTC21B, NOP2, PLK4, CMSS1, MDC1, BTG1, KLF4, COA6, MPC2, NEDD1, VPS28, SIVA1, ASB3, KIF18A, PLIN3, NUP93, PALB2,
POLA2, PIF1, ATL2, CEP41, PDLIM1, TBC1D31, CBL, ACTR6, PCNA, TOMM22, XTBD1, SLC25A40, CHERP, RPS11, TEPSIN, PDSS1, H2BP2, PDE6D, DFFA, RWDD1, CNOT9, ERP29, NECAP1, MYH10, RPL4,
HIF1A, TNFRSF12A, COMMD2, FOXM1, SLC26A6, ISY1, MEF2A, FANCA, TRUB2, SLC7A1, AKAP10, DHX15, YWHAE, H4C4, SH3GL1, STX12, ASF1B, CFAP184, RBL1, HEXA, UCHL3, FANCD2, PPIB, MRPL1, BAIAP2,
CAPRIN1, CENPE, ADNP2, KIF4A, EFTUD2, AHCYL1, COX5A, GPR137C, TUBGCP3, EIF4B, CEP128, FANCI, PSMG3, EXOSC2, GLG1, GINS4, KIF15, DNAJC11, KLHL11, MAGI3, GRN, RABGAP1, H2AC12, GEMIN6, NDC80,
NUDT1, SPC25, B4GALT7, ABCC5, PRKAB1, RELT, TPGS2, WNK1, PSMD9, PGGHG, MCOLN1, SS18, RBM4B, MRPS22, RBMX2, POLE2, SCAF8, RBMXL1, SLC7A6OS, EIF2D, G3BP2, POLN, TOR1A, ILK, OSBP,
ORC5, SMC6, GNB1L, PTCD1, CHP1, SMARCC1, HAUS2, CNKSR3, YIF1B, MYO19, B3GAT3, CARS1, KDM1A, TOM1L2, SEPHS2, HELB, RPN1, TIMM13, NAA60, EMC3, PRP4K, ESS2, MREG, CHCHD7, GLOD4,
DRG2, MINDY4, BUB3, ZSWIM7, RPIA, CCDC34, TSPYL1, CENPQ, LETM1, LMNB2, SMYD3, BOLA1, POLD3, DDX50, ARL6IP1, PXYLP1, POLR1G, SMC1A, THBD, CNOT10, CKAP2L, PSMB6, GOPC, PSPC1, PASK,
RBM38, HTRA2, AKAP8, PTCD3, ERLIN1, PLAGL2, RANBP6, TEX30, INTS4, RANBP2, TXNIP, SLC1A5, CCNI, MRPL41, DDX46, LHFPL6, SOX11, HCFC2, GNB2, MAD2L1BP, MCM3AP, COMMD10, WDR33, DRC2, KIN,
XRCC5, RRM2B, ACD, PTPRU, PDIA6, DNAJC8, RAD17, DERL1, NEMP2, PRKD2, CLYBL, ZBTB46, RAD54B, DCAF13, SIX1, PTAR1, PTCD2, IQCK, GABPB2, CHCHD3, TAMM41, G2E3, ICE2, GINS1, KIF18B,
EIF3L, PTEN, FANCM, CARS2, DIDO1, SCRIB, BAG4, KPNA1, UTP6, SPCS3, INIP, PITHD1, RPS6KA5, DDX20, NUP205, EIF3A, MRPL49, DMP1, CLHC1, TSNAX, ATF6, CLCN7, EXOSC7, PRICKLE1, ABCB7,
CENPN, H3-3A, SNRPD2, NDUFAF5, TEX10, FBXO10, METTL9, C2CD5, NRM, MCPH1, KMT5A, WSB1, SFSWAP, SLC38A2, GADD45G, EIF2AK2, EXOSC4, CENPT, SDF2L1, GTSE1, OLR1, PARD6A, WASL, TICRR, KLF10,
LDLR, PPRC1, PSMB7, MBIP, TCF4, CCDC122, H4C6, COMMD9, MAML3, FAM167A, ALKBH7, LBH, PPIC, MYBL2, BCL2L1, AXL, GNPAT, PPP1R37, RHOT1, ZCWPW1, ORC1, SEC23B, PRIM2, NAGK, WRAP73,
BABAM2, NUP50, SNAPC3, POLR1HASP, AGFG2, ERCC5, NEIL3, TMEM167A, RHOB, SDHAF3, CNOT1, TTC14, UPF3B, CDCA8, RIF1, KLF9, ULK2, ANKRD9, GIPC1, KDM4D, ITGB1BP1, LEMD2, EMC2, SMAD6, TBP,
FTO, SNRNP27, MRPL28, ZFP90, TMEM165, NANP, TAF1D, RAPGEF6, FNTB, SERHL, PCBP1, CNTROB, SPATA24, ARFGAP3, TCOF1, ARPC5L, SGPP1, RNASEH2C, RAD50, KXD1, CAD, BTRC, CTBS, AP5M1, APOOL,
NDUFV1, SFXN2, NUP133, MCM7, CDK5RAP1, PCNT, PKIA, DNAJB1, NHP2, CTNNBL1, CKAP2, TATDN1, MSH6, AUP1, NIPA2, CNTLN, MRPS17, SYNGR1, CDC42EP4, DUS1L, PITRM1, DTNBP1, CENPW, XRCC1, RECQL,
SNX14, RAD9A, IRF2BP1, FUT8, MARS1, EIF5B, PSMB2, TRMT11, SMC4, CNTRL, COPS4, FYTTD1, WDR76, CCZ1, CLK4, MYOD1, CDKAL1, UTP15, ODF2L, SNRPC, SLC6A6, TXNL4A, ESPL1, POLR2M, ERO1A,
MTDH, RWDD4, LMNA, TNFAIP1, MCM6, SLC52A2, H4C12, TOMM70, DCTPP1, SLC3A2, CFAP20, CPTP, TTL, DHDDS, TTC28, DCAF7, ARC, ATIC, SYNGR2, CYP51A1, SLC25A25, CDC123, AP3S2, CNOT4, SH3BGRL2,
HUS1, JAK2, ZWILCH, COPG1, EIF2B1, CHEK1, LRRC8C, SDHD, NUP54, E2F2, CCT5, HAUS1, ECD, TFEB, RFC2, POLE4, LZTR1, GRWD1, CHCHD1, ANAPC1, PDIA4, PTGES3, CLDN25, ID1, USP46,
MTX2, DDX56, PKM, MOB1A, RAB10, DYM, SMG8, TMEM234, WAPL, ARHGEF39, RANBP3, RFC5, CTNNB1, CDC23, TUBE1, PUF60, HYOU1, KLF11, CHTF8, SLC25A19, STK4, SNRPG, NET1, KLHL20, TRIAP1,
NDUFAB1, TMEM242, SEC22C, MRPL53, SLC25A42, DNAJB12, VPS18, ITGB3BP, AFF1, CCNA2, HOMER3, PPARGC1B, SURF6, NDUFS3, NUF2, GORAB, POP4, SNX7, HMG20B, TOMM40, BSG, SOS1, DDX5, TTC19, GATA2,
BLVRA, UBB, TUBB2A, STAT2, SSBP1, PGS1, CSTF1, IFT80, EXOC4, USP5, HEXIM1, ENC1, SLC31A1, XRN1, RPP30, MEX3C, IRF1, FOXN4, SAAL1, COX8A, CNBP, CCT4, LTV1, LIAS, CDK1,
LIN52, TUBB6, CDK2, NXF1, STRIP2, XRCC3, TUBGCP4, MCRIP1, RAMAC, ITPRIP, PSMD3, RNU11, FBXO47, RAP2B, MED9, ING1, TBC1D19, SNUPN, ZFP36L1, AKIRIN1, UHRF1, TUSC3, LSM11, CCDC62, MOAP1,
HIP1, IFIT2, SQSTM1, OST4, ZIC5, MARCHF7, OPA1, GEMIN5, FAM110A, SPDL1, ARL13B, H2BC9, SART1, COPS7A, GNL3, TCEA1, VRK1, CDC6, PAK4, WDR54, ZWINT, NCAPG2, PSMC2, DLST, KPNA4,
POLR3B, POLR3H, PIH1D1, PSMD12, SLC12A2, SNORD104, SBF1, ZCCHC2, PSMC3, SPP1, RAD51C, METTL25, MBD4, ZRANB3, SECISBP2, LSM5, GCSH, BOD1L1, RNF170, NFYB, DR1, VPS16, WDR45B, KBTBD4, ASNSD1,
TWF1, NUP107, SLC25A17, RPS3A, GTF3C3, KIF22, FBXO48, WRAP53, DSTYK, ATF7IP, RABGGTB, RGMB, DENND5B, CEBPG, SRP9, MTRR, BICD2, ZFAND2A, PSRC1, XRCC6, DRC9, TFCP2, APPBP2, CSRP2, OTULIN,
POLR2D, FAU, HSPE1, KANSL2, DNAJC9, EIF1AD, STARD7, DDX47, LUC7L2, CLP1, H2AZ2, UBE2G2, ACYP1, WDR73, GADD45B, PLEKHA8, LYAR, COQ2, DNMBP, GATM
